Relations of Saccharomyces cerevisiae RIC1 in curated interaction databases, through Pathway Commons

RIC1 interacts with BMS1 (IntAct) [PMID 16429126]; LSM2 (IntAct/BioGRID) [PMID 10900456]; NAB2 (BioGRID) [PMID 19840948]; NOB1 (IntAct) [PMID 16429126]; PNO1 (IntAct) [PMID 16429126]; RCL1 (IntAct) [PMID 16429126]; RGP1 (IntAct/BioGRID) [PMID 10990452, 16429126, 16554755]; RPS13 (IntAct) [PMID 16429126]; RPS3 (IntAct) [PMID 16429126]; RPS5 (IntAct) [PMID 16429126]; RRP12 (IntAct) [PMID 16429126]; SSA1 (IntAct) [PMID 19536198]; SSA2 (IntAct) [PMID 16429126, 19536198]; UTP20 (IntAct) [PMID 16429126].
RIC1 is in a complex with RGP1 (IntAct) [PMID 14681455].